RERF-LC-Sq1
Homo sapiens, Enrichr library DepMap WG CRISPR Screens Sanger CellLines 2019

Set type: genes whose CRISPR knockout reduces the fitness of a cancer cell line
Resource: https://depmap.org/

Genes (409):
EGFR EOLA1 FAR2 XRN1 RTTN CPSF4 RALGAPA1 NOP53 SLC4A7 ZC3H13 GOT2 CDK12 WNK1 CTPS1 ACTB KRTAP9-6 ACO2 EXOSC1 KIR2DL3 TM2D1 ING3 YPEL5 VPS35 DERL1 KDM2A
RAB7A PSMG2 SPAG5 ADAR KRT8 ZNF141 STRIP1 PPP4R2 PFDN5 CEP192 COXFA4 KRTAP4-8 CLPB NFE2L2 CCNYL1 TIMM23 FAM25A DRD5 VPS29 WDR48 MRPS34 NACA DNM1L BIRC6 PALB2
EDC4 H2AZ1 PRB1 CCNL1 HUS1 GCSH RBPJL ATF4 KLHL41 ACACA MRPL13 CMTR1 TBCE NFYB PNISR C2CD4D HSP90B1 CCAR1 SKP2 DPPA3 AK2 ATAD1 ARPC2 SEC63 SSX5
DNAJC11 TELO2 SVBP ZNF236 NAA25 POTEG SFSWAP GMNN H2AC7 KIFBP UBE2H TAFAZZIN HSCB TTC4 ERBB3 CSTF1 EIF1AY MRPL38 NIPBL LIMS4 CTAG1B COG2 PFN1 ACTR3 ZCCHC10
ITGB1 PRP4K RPL26L1 ARNT UBE2N SETDB1 MTERF3 TMEM258 RER1 OIP5 GNG5 RPAIN PPP2R3C RNF103-CHMP3 NSMCE4A CFLAR VMA12 MED12 ZNF574 TM9SF2 MRPL57 SKA3 CDK6 ATP5F1B RFC1
MOB4 TLK2 OTUD5 IGLON5 TOE1 ELP5 UGCG TRPM7 DHPS BUD13 PIK3C3 HNRNPM TYMS ASCC3 NFYA AK4 RALBP1 WDR7 HYOU1 EEFSEC ZNF382 SINHCAF COG6 HMGB3 BORA
MED26 CEP350 MIB1 ARHGAP21 CTU1 TAF5 PABIR1 VARS2 SPOP ZFC3H1 SEC16A VEZT TFAM MRPL37 CYFIP1 EAF1 RPN1 KANSL1 VMA21 AP1S2 LAGE3 LMNA USP36 LLPH UBA3
ZMAT5 ERBB2 SASS6 PRKRA GTF3C4 SLC33A1 STT3A FECH NOC4L EXT2 GUSB HYDIN RLIM RPS19BP1 LEMD3 NDUFAB1 SLC25A5 UBA6 MIIP PSG2 PFDN1 POMZP3 SLC35A2 YWHAE ANKRD11
FXN DCP2 ARID2 INTS10 BRD1 KIF20A AGAP6 SEC61B UQCRH GOLGA6B RTEL1 PSG5 STXBP3 H2AC12 POLR1D MAU2 CD46 ATP5PO MMS19 RBM28 UBAP2L SRP14 NXT1 BAK1 FAM133B
GART DCPH1 ZNF486 DENND10 DDX3X DROSHA MBTPS1 GET3 TMEM242 INTS15 ARHGEF7 PPP6C ADPGK TBCC MARS2 KTI12 GPX4 TUBG2 IMMT PGAM1 SCG5 CFL1 AIFM1 BTAF1 PPRC1
HBS1L ARFRP1 DGCR6 ANKRD52 MTHFD1 ZNF217 YY1 SHC1 NOTCH2NLA ACTR1A RIMBP3B GTF2IRD2B UBR5 MAP1LC3A SCGB1C1 TACC3 FTSJ3 MBTPS2 HNRNPA3 SACK1D RICTOR SHQ1 EIF4G2 PRDM10 TUBE1
GCSAML STAG2 SLC38A2 MRPL53 USP8 WDR46 MRPL43 GTF2H4 OSBP MRPL9 VMA22 RNASEK METAP1 TSEN2 DDX28 DEFB4A ZNF705D SSR2 USE1 HAPLN2 THG1L HGS CNOT9 SUGT1 H2AC18
MAP1LC3B MTPAP NCKAP1 VHL PTP4A1 GAREM1 ISCA1 MAGEA2 SEC62 PSMC5 CDCA5 H2BC21 VPS37A FEN1 SNRNP48 PIK3CA NMT1 E4F1 TUBB4B SHLD2 UQCR10 HEXIM1 OXA1L RBM12 VDAC2
UROD NUMA1 IMPDH2 EXTL3 DPY30 TPRKB KAT5 MRPL35 URM1 KCNJ9 SOX2 HUWE1 RAD54L2 TAS2R10 NUP58 DIS3 RPN2 MRPS5 AHR VBP1 PPP1R15B YEATS4 H2AC20 ANLN CHCHD1
ALOX5 ACIN1 TIMM17A HSPD1 DPAGT1 FAM168A DICER1 TIMCC ALG13 COMMD3 RAB10 BTBD7 EOLA2 LGALS9C MRPS18A B3GNT2 ETFRF1 MAEA HAP1 ERCC6-PGBD3 RBSN PA2G4 NCKAP5L NELFA PTK2
LRRFIP1 MRPL28 PELO NELFE LGALS9 GAB1 VPS16 BAMBI SLC25A38 MRPL50 APC UGT1A7 STIL SLC25A28 F8A3 GNB1L MT1B MT1A RWDD4 CTDNEP1 DHX33 MLST8 BRI3 MCTS1 NOLC1
STX4 RNF40 IDI1 KMT2B SNAP23 MICOS10 LIMS1 MTMR6 LARP1
